# short-rib thoracic dysplasia 19 with or without polydactyly

Organism: Homo sapiens
Source: Rat Genome Database disease ontology annotations
Evidence codes: IAGP association of genotype and phenotype

An asphyxiating thoracic dystrophy that has material basis in compound heterozygous mutation in the IFT81 gene on chromosome 12q24.

Genes annotated directly (1):
- IFT81 (intraflagellar transport 81): IAGP from ClinVar; IAGP from OMIM; IAGP from ClinVar PMID:25741868; 2 more

Identifier: DOID:0080295
Synonyms: IFT81-RELATED DISORDERS; short-rib thoracic dysplasia 19 without polydactyly; SRTD19
Parent terms: is a asphyxiating thoracic dystrophy; is a autosomal recessive disease
